developmental and epileptic encephalopathy, 29
Homo sapiens, GenCC gene-disease validity submissions

Identifier: MONDO:0014593

Genes (1):
- AARS1 (alanyl-tRNA synthetase 1): strong (autosomal recessive, Labcorp Genetics (formerly Invitae)) PMID:25817015 PMID:28493438; strong (autosomal recessive, G2P) PMID:25817015 PMID:34446925; strong (autosomal recessive, PanelApp Australia) PMID:25817015 PMID:28493438; definitive (autosomal recessive, ClinGen) PMID:16906134 PMID:25817015
